# acyl-CoA metabolic process

Organism: Drosophila melanogaster
Source: Gene Ontology annotations
Aspect: biological process
Evidence codes: IBA biological aspect of ancestor; IDA direct assay; ISS sequence or structural similarity

The chemical reactions and pathways involving acyl-CoA, any derivative of coenzyme A in which the sulfhydryl group is in thiolester linkage with an acyl group.

Genes annotated directly (2):
- CG6178 (uncharacterized protein): involved in, IDA PMID:15849423
- scu (scully): involved in, IDA PMID:12917011

Genes annotated directly: involved in, ISS; IBA (4):
- CG1774 (uncharacterized protein)
- CG1635 (uncharacterized protein)
- CG13771 (uncharacterized protein)
- CG1638 (uncharacterized protein)

Further genes annotated to more specific terms (59):
- CG4563 (uncharacterized protein)
- CG17562 (uncharacterized protein)
- Mvk (Mevalonate kinase)
- Acsx4 (Acyl-CoA synthetase X4)
- CG12268 (uncharacterized protein)
- Acsl (Acyl-CoA synthetase long-chain)
- CG8303 (uncharacterized protein)
- CG4830 (uncharacterized protein)
- Targ (Tarag)
- Acsx1L (Acyl-CoA synthetase X1 L)
- ACC (Acetyl-CoA carboxylase)
- DIP2 (DISCO Interacting Protein 2)
- CG5065 (uncharacterized protein)
- Mvd (Mevalonate diphosphate decarboxylase)
- Dbct (Dihydrolipoamide branched chain transacylase E2)
- CG10096 (uncharacterized protein)
- CG9547 (uncharacterized protein)
- CG10097 (uncharacterized protein)
- Pdhb (Pyruvate dehydrogenase E1 beta subunit)
- Hmgs (HMG Coenzyme A synthase)
- Pmvk (Phosphomevalonate kinase)
- FarO (Fatty acyl-CoA reductase in oenocytes)
- Pdk (Pyruvate dehydrogenase kinase)
- CG1441 (uncharacterized protein)
- Ogdh (Oxoglutarate dehydrogenase)
- CG30427 (uncharacterized protein)
- CG5568 (uncharacterized protein)
- Sgp (Sgroppino)
- Acsx2 (Acyl-CoA synthetase X2)
- pdgy (pudgy)
- CG34342 (uncharacterized protein)
- CG8834 (uncharacterized protein)
- CG8306 (uncharacterized protein)
- CG4020 (uncharacterized protein)
- CG4770 (uncharacterized protein)
- Acsx3 (Acyl-CoA synthetase X3)
- CG14893 (uncharacterized protein)
- Dld
- CG3626 (uncharacterized protein)
- CG33791 (uncharacterized protein)
- wat (waterproof)
- ScsbetaA (Succinyl-coenzyme A synthetase beta subunit, ADP-forming)
- BckdhB (Branched chain keto acid dehydrogenase E1 subunit beta)
- CG7024 (uncharacterized protein)
- CG18586 (uncharacterized protein)
- Pdha (Pyruvate dehydrogenase E1 alpha subunit)
- Acsx1R (Acyl-CoA synthetase X1 R)
- CG17999 (uncharacterized protein)
- ATPCL (ATP citrate lyase)
- CG5214 (uncharacterized protein)
- ScsbetaG (Succinyl-coenzyme A synthetase beta subunit, GDP-forming)
- AcCoAS (Acetyl Coenzyme A synthase)
- muc (midline uncoordinated)
- CG17560 (uncharacterized protein)
- Pdp (Pyruvate dehydrogenase phosphatase)
- Acat1 (Acetyl-CoA acetyltransferase 1)
- CG9993 (uncharacterized protein)
- Fitm (Fat storage inducing transmembrane protein)
- BckdhA (Branched chain keto acid dehydrogenase E1 subunit alpha)

Identifier: GO:0006637
Synonyms: acyl-CoA metabolism
Parent terms: is a nucleoside phosphate metabolic process; is a sulfur compound metabolic process; is a purine-containing compound metabolic process
Child terms with annotated genes: acetyl-CoA metabolic process (17); succinyl-CoA metabolic process (6); fatty-acyl-CoA metabolic process (38); acyl-CoA biosynthetic process (33); malonyl-CoA metabolic process (1)
